Factor: E(spl)mdelta-HLH (Enhancer of split mdelta, helix-loop-helix)
Species: Drosophila melanogaster
Database: GTRD 18.06
Method: at least one ChIP-seq meta-cluster of the factor in the promoter, -1000 to +100 bp from the transcription start site

Bound genes (157):
lncRNA:CR45588, Fas2, raw, Sema1a, aos, RapGAP1, Sur-8, pico, CG14965, CG5004, edl, mts, lncRNA:CR31840, Scsalpha2, Rack1, Reph, PCB, Cph, asRNA:CR44293, CG32182, CG9837, Dys, Mpc1, E(spl)m7-HLH, Regnase-1,
CG4766, bru2, CG2991, Ndg, CG33453, Btk, mir-9377, bab2, mir-4955, cpo, tRNA:Ile-AAT-1-9, org-1, mew, CG10211, CG4733, CG18128, Hsc70-3, His3.3B, RpS15Aa, CG42613, Kal1, CG43131, aralar1, Mnt, InR,
vnd, lncRNA:CR43498, CG31809, vig2, lncRNA:CR45756, CG18766, CG4278, Ten-a, CG31121, CG31510, PKD, sog, CG31871, sug, CG9737, Obp99b, TTLL5, CG14947, CG4949, CG8034, Alg3, pes, bun, asRNA:CR44996, Nuak,
chrb, Rok, scaRNA:MeU1b-A234, CG15747, lncRNA:CR45359, Toll-6, kirre, shn, lncRNA:CR43951, RpS28b, beat-IIIc, Gmap, sick, ovo, mlt, tna, CG7694, NFAT, lncRNA:CR45937, rut, ftz-f1, puc, tRNA:Tyr-GTA-1-3, Shrm, Spn,
sff, eIF2Bbeta, Nedd4, CG34417, nemy, eEF1alpha1, Ugalt, lncRNA:CR44498, Corp, CG7896, Sema5c, trol, Sp1, lncRNA:CR46085, SNRPG, CG32767, mir-9378, mir-4962, lncRNA:CR44945, lncRNA:CR44366, lncRNA:CR43650, mir-8, pre-lola-G, Fer1HCH, PsGEF,
RpS10b, cact, Lsd-2, snoRNA:Me28S-A1322, CG3764, RpS19a, sdt, mgl, CG11069, IP3K2, mira, pnr, Hsp83, Chchd2, heca, CG3961, so, Hex-A, lncRNA:CR44619, Fer2LCH, mthl1, Apoltp, RpS5a, l(1)G0320, wcy,
sm, fray, lncRNA:CR45938, Top1, Mad, lncRNA:CR44276, CG42571
